Organism: Xenopus laevis
Source: Gene Ontology annotations
Aspect: biological process
Evidence codes: IEA electronic annotation

Genes annotated directly (1):
- svep1.L (sushi, von Willebrand factor type A, EGF and pentraxin domain containing 1 L homeolog): acts upstream of or within, IEA

GO term: positive regulation of platelet activation
Any process that increases the rate or frequency of platelet activation. Platelet activation is a series of progressive, overlapping events triggered by exposure of the platelets to subendothelial tissue.
Identifier: GO:0010572
Parent terms: is a regulation of platelet activation; is a positive regulation of cell activation
Regulates: positively regulates platelet activation
